Organism: Caenorhabditis elegans
Source: WormEnrichr library GO Biological Process GeneRIF
Set type: genes linked to the term through PubMed papers that mention both

Genes (23):
arl-8, atg-9, bec-1, ced-1, ced-12, ced-5, cpl-1, dyn-1, gop-1, lgg-1, lgg-2, lst-4, mtm-1, mtm-3, piki-1, rab-10, rab-5, rab-7, sand-1, snx-1, tbc-2, unc-108, vps-39

Gene list: phagosome maturation (GO:0090382)
